neonatal lethality, complete penetrance (part 1 of 2)
Mus musculus, Mouse Genome Informatics, Mammalian Phenotype annotations of single-gene genotypes

death of all organisms of a given genotype in a population within the neonatal period after birth (Mus: P0)

Identifier: MP:0011087
Synonyms: complete neonatal lethality
Parent terms: is a neonatal lethality; is a perinatal lethality, complete penetrance

Genes whose perturbation gives this phenotype (554):
- Abca12: Abca12<tm1Shzu>/Abca12<tm1Shzu> PMID:18632686; Abca12<tm1Lex>/Abca12<tm1Lex> PMID:18957418; Abca12<el12>/Abca12<el12> PMID:18802465
- Abca3: Abca3<tm1Frm>/Abca3<tm1Frm> PMID:17142808; Abca3<tm1Nina>/Abca3<tm1Nina> PMID:17267394; Abca3<tm1Holz>/Abca3<tm1Holz> PMID:17577581; 1 more
- Acan: Acan<cmd>/Acan<cmd> PMID:632744; Acan<cmd>/Acan<cmd> PMID:1952601; Acan<cmd-Bc>/Acan<cmd-Bc>
- Ackr3: Ackr3<tm1.1Twb>/Ackr3<tm1.1Twb> PMID:21246655
- Acvr1: Acvr1<tm1Emsh>/Acvr1<+> PMID:22508565
- Acvr2a: Acvr2a<tm1Zuk>/Acvr2a<tm1Zuk> PMID:7885474
- Ada: Ada<tm1Mw>/Ada<tm1Mw> PMID:7731963
- Adam17: Adam17<tm1Imx>/Adam17<tm1Imx> PMID:11254358
- Adgra2: Adgra2<tm1.2Bstc>/Adgra2<tm1.2Bstc> PMID:21421844
- Ago2: Ago2<tm3.1Ghan>/Ago2<tm3.1Ghan> PMID:20424607
- Agrn (agrin): Agrn<Gt(Ex192)Byg>/Agrn<Gt(Ex192)Byg> PMID:11431694
- Aldh1a3: Aldh1a3<tm1.1Pcn>/Aldh1a3<tm1.1Pcn> PMID:14623956; Aldh1a3<tm1Gdu>/Aldh1a3<tm1Gdu> PMID:17207476
- Alox12b (arachidonate 12-lipoxygenase, 12R type): Alox12b<mmy>/Alox12b<mmy> PMID:17429434; Alox12b<tm1.1Krie>/Alox12b<tm1.1Krie> PMID:17403930
- Aloxe3: Aloxe3<tm1.2Krie>/Aloxe3<tm1.2Krie> PMID:22832496
- Alx1 (ALX homeobox 1): Alx1<tm1Crm>/Alx1<tm1Crm> PMID:8673125; Alx1<em1Jian>/Alx1<em1Jian> PMID:35127681
- am: am/am
- Amer1: Amer1<tm1.2Nbar>/Y PMID:21571217
- Amotl1: Amotl1<em1Rstot>/Amotl1<em1Rstot> PMID:30375152
- Arfgef1: Arfgef1<Gt(CSH465)Byg>/Arfgef1<Gt(CSH465)Byg> PMID:28414797
- Arid1a: Arid1a<tm1.1Gusa>/Arid1a<tm1.1Gusa> PMID:20522713
- Arl6: Arl6<tm2Vcs>/Arl6<tm2Vcs> PMID:27170093
- Arx: Arx<tm1Kki>/Y PMID:12379852; Arx<tm2Kki>/Y PMID:19605412
- Ascl1: Ascl1<tm1And>/Ascl1<tm1And> PMID:8221886; Ascl1<tm1(Neurog2)Fgu>/Ascl1<tm1(Neurog2)Fgu> PMID:11825874; Ascl1<tm1.1(cre/ERT2)Jejo>/Ascl1<tm1.1(cre/ERT2)Jejo>
- Ass1: Ass1<tm1Bay>/Ass1<tm1Bay> PMID:8197477; Ass1<tm1.2Ekoe>/Ass1<tm1.2Ekoe> PMID:23785515
- Atf2: Atf2<tm1Nicj>/Atf2<tm1Nicj> PMID:17699753; Atf2<tm2Nicj>/Atf2<tm2Nicj> PMID:17699753; Atf2<tm1Sis>/Atf2<tm1Sis> PMID:10364225; 1 more
- Atg12: Atg12<tm1.1Jdth>/Atg12<tm1.1Jdth> PMID:25585051; Atg12<tm1.2Jdth>/Atg12<tm1.2Jdth> PMID:25585051
- Atg16l1: Atg16l1<tm1Aki>/Atg16l1<tm1Aki> PMID:18849965
- Atg3: Atg3<tm1Kmts>/Atg3<tm1Kmts> PMID:18768753
- Atg5: Atg5<tm1Nmz>/Atg5<tm1Nmz> PMID:15525940
- Atg7: Atg7<tm1.1Tchi>/Atg7<tm1.1Tchi> PMID:15866887
- Atg9a: Atg9a<tm1Aki>/Atg9a<tm1Aki> PMID:19926846
- Atoh1: Atoh1<tm1Hzo>/Atoh1<tm1Hzo> PMID:9367153; Atoh1<tm2Hzo>/Atoh1<tm2Hzo> PMID:10662643; Atoh1<tm2Hzo>/Atoh1<tm3.1Hzo> PMID:17570220; 1 more
- Atp1a2: Atp1a2<tm2Ling>/Atp1a2<tm2Ling> PMID:10360172; Atp1a2<tm1Kwk>/Atp1a2<tm1Kwk> PMID:12805306; Atp1a2<tm2Kwk>/Atp1a2<tm2Kwk> PMID:15564586; 2 more
- Atp1a3 (ATPase, Na+/K+ transporting, alpha 3 polypeptide): Atp1a3<tm1Ling>/Atp1a3<tm1Ling> PMID:17234593; Atp1a3<Myk>/Atp1a3<Myk> PMID:19666602; Atp1a3<tm1.1Kwk>/Atp1a3<tm1.1Kwk> PMID:23652595; 1 more
- Atp2a1: Atp2a1<tm1Dhm>/Atp2a1<tm1Dhm> PMID:12556521
- Auts2: Auts2<tm1Mhos>/Auts2<tm1Mhos> PMID:25533347; Auts2<tm1.2Mhos>/Auts2<tm1.2Mhos> PMID:25533347
- Bag6: Bag6<tm1Pmc>/Bag6<tm1Pmc> PMID:16287848
- Barx1: Barx1<tm1Shiv>/Barx1<tm1Shiv> PMID:22084104
- Bcl11a: Bcl11a<tm1Ngc>/Bcl11a<tm1Ngc> PMID:12717432; Bcl11a<tm1.1Sbri>/Bcl11a<tm1.1Sbri> PMID:22491945
- Bcl11b: Bcl11b<tm1Jpk>/Bcl11b<tm1Jpk> PMID:12717433; Bcl11b<tm1.2Leid>/Bcl11b<tm1.2Leid> PMID:19092943
- Bin1: Bin1<tm1Gcp>/Bin1<tm1Gcp> PMID:12773571
- Birc6: Birc6<Gt(Ex54)Byg>/Birc6<Gt(Ex54)Byg> PMID:11431694; Birc6<tm1Nai>/Birc6<tm1Nai> PMID:15300255
- Bloc1s2: Bloc1s2<tm1Wli>/Bloc1s2<tm1Wli> PMID:27719760
- Bmper: Bmper<tm1Ysas>/Bmper<tm1Ysas> PMID:17035289; Bmper<tm2Ysas>/Bmper<tm2Ysas> PMID:17035289; Bmper<tm1Emdr>/Bmper<tm1Emdr> PMID:18789316; 1 more
- Bnc2: Bnc2<Gt(pU21)18Imeg>/Bnc2<Gt(pU21)18Imeg> PMID:19706529
- Borcs7 (BLOC-1 related complex subunit 7): Borcs7<tm1Bhk>/Borcs7<tm1Bhk> PMID:30067980
- Bpnt2: Bpnt2<Gt(RST634)Byg>/Bpnt2<Gt(RST634)Byg> PMID:18695242
- Br: Br/Br PMID:9482226
- Bub1b: Bub1b<tm1Jvd>/Bub1b<tm1.1Jvd> PMID:15208629; Bub1b<tm1Jvd>/Bub1b<tm1.1Jvd> PMID:31738183; Bub1b<tm1Jvd>/Bub1b<tm2.1Jvd> PMID:31738183
- Cacna1c: Cacna1c<tm1Itl>/Cacna1c<tm1Itl> PMID:21216955
- Cadps: Cadps<tm1Bros>/Cadps<tm1Bros> PMID:15820695
- Caprin1: Caprin1<tm1Mtok>/Caprin1<tm1Mtok> PMID:20861386
- Carm1: Carm1<tm2.1Mtb>/Carm1<tm2.1Mtb> PMID:19897492; Carm1<tm1Mtb>/Carm1<tm1Mtb> PMID:19897492
- Cask: Cask<Tg(Bnlf1)1Wln>/Y PMID:8494785; Cask<tm1.1Sud>/Y PMID:17287346
- Cbfb: Cbfb<tm2Ppl>/Cbfb<tm2Ppl> PMID:12239155; Cbfb<tm2.1Spe>/Cbfb<tm2.1Spe> PMID:16940420; Cbfb<tm1Spe>/Cbfb<tm2.1Spe> PMID:16940420
- Cbx4 (chromobox 4): Cbx4<tm1.2Gxu>/Cbx4<tm1.2Gxu> PMID:23362346
- Cc2d1a: Cc2d1a<tm1.2Thkn>/Cc2d1a<tm1.2Thkn> PMID:26720614
- Ccdc47: Ccdc47<tm1Hta>/Ccdc47<tm1Hta> PMID:17204322
- Ccn1: Ccn1<tm1Lfl>/Ccn1<tm1Lfl> PMID:12446788
- Ccn2: Ccn2<tm1Kml>/Ccn2<tm1Kml> PMID:12736220; Ccn2<tm1Mga>/Ccn2<tm1Mga> PMID:19131512; Ccn2<tm1Mae>/Ccn2<tm1Mae> PMID:20877562
- Ccp110: Ccp110<tm1.2Asw>/Ccp110<tm1.2Asw> PMID:26965371
- Cdkn1c: Cdkn1c<tm1Sje>/Cdkn1c<+> PMID:26963625
- Cdsn: Cdsn<tm1Mmat>/Cdsn<tm1Mmat> PMID:18436651
- Cebpa: Cebpa<tm1Gjd>/Cebpa<tm1Gjd> PMID:7652557
- Celsr3: Celsr3<tm1Agof>/Celsr3<tm1Agof> PMID:15778712; Celsr3<tm1Mrc>/Celsr3<tm1Mrc> PMID:19332558
- Cep135: Cep135<em2Mama>/Cep135<em2Mama> PMID:34237032
- Cep57: Cep57<em1Jvd>/Cep57<em1Jvd> PMID:30035751
- Cers3: Cers3<tm1.1Rsnd>/Cers3<tm1.1Rsnd> PMID:22038835
- Chat: Chat<tm1.1Jrs>/Chat<tm1.1Jrs> PMID:12441053; Chat/Slc18a3<tm1.1Vpra>/Chat/Slc18a3<tm1.1Vpra> PMID:19635813
- Chrna4: Chrna4<tm1Lst>/Chrna4<tm1Lst> PMID:11226318
- Chrna7: Chrna7<tm2Bay>/Chrna7<tm2Bay> PMID:10800961
- Chrng: Chrng<tm2(Chrne)Vwi>/Chrng<tm2(Chrne)Vwi> PMID:21305030
- Chst11 (carbohydrate sulfotransferase 11): Chst11<Gt(PT-1)1Wran>/Chst11<Gt(PT-1)1Wran> PMID:16079159
- Chuk: Chuk<tm1Mka>/Chuk<tm1Mka> PMID:10195896; Chuk<tm1Aki>/Chuk<tm1Aki> PMID:10195895; Chuk<tm1Ver>/Chuk<tm1Ver> PMID:10346820
- Cilk1: Cilk1<tm1.1Zfu>/Cilk1<tm1.1Zfu> PMID:28380258
- Cldn1: Cldn1<tm1Sts>/Cldn1<tm1Sts> PMID:11889141
- Cldn5: Cldn5<tm1Sts>/Cldn5<tm1Sts> PMID:12743111
- Clec1b: Clec1b<tm1.1Ksi>/Clec1b<tm1.1Ksi> PMID:20525685
- Clip3: Clip3<tm1.1Ics>/Clip3<tm1.1Ics> PMID:23482493
- Clp1: Clp1<tm1.1Pngr>/Clp1<tm1.1Pngr> PMID:23474986
- Cluh: Cluh<tm1.2Eir>/Cluh<tm1.2Eir> PMID:28188211
- Cmtm7: Cmtm7<tm2a(EUCOMM)Hmgu>/Cmtm7<+> PMID:24080084
- Cnn3: Cnn3<tm1.2Hjum>/Cnn3<tm1.2Hjum> PMID:26046660
- Cntfr: Cntfr<tm1Gdy>/Cntfr<tm1Gdy> PMID:7585948
- Col11a1: Col11a1<cho>/Col11a1<cho> PMID:4100752
- Col1a1: Col1a1<tm1Jcm>/Col1a1<+> PMID:10608859
- Col25a1: Col25a1<tm1.1Tiwa>/Col25a1<tm1.1Tiwa> PMID:24453327
- Col27a1: Col27a1<tm1.2Rpbh>/Col27a1<tm1.2Rpbh> PMID:22206015
- Col2a1: Col2a1<tm1Dshh>/Col2a1<tm1Dshh> PMID:24475193
- Crb3: Crb3<tm1.2Bmar>/Crb3<tm1.2Bmar> PMID:24164893
- Creb3l2: Creb3l2<tm1Kaim>/Creb3l2<tm1Kaim> PMID:19767744
- Creb5: Creb5<tm1Sis>/Creb5<tm1Sis> PMID:19948881
- Crlf1: Crlf1<tm1Wsa>/Crlf1<tm1Wsa> PMID:10359701
- crn: crn/crn
- Crppa: Crppa<m1Ddg>/Crppa<m1Ddg> PMID:23217742
- Ctcf: Ctcf<em1Hyao>/Ctcf<em1Hyao> PMID:38951485
- Ctnnbip1: Ctnnbip1<tm1Taki>/Ctnnbip1<tm1Taki> PMID:15148409
- Cul7: Cul7<tm1Jdec>/Cul7<tm1Jdec> PMID:12904573
- Cxcl12: Cxcl12<tm1Tng>/Cxcl12<tm1Tng> PMID:8757135
- Cxcr4 (C-X-C motif chemokine receptor 4): Cxcr4<tm1Tng>/Cxcr4<tm1Tng> PMID:9634237
- Cyfip2: Cyfip2<tm1a(EUCOMM)Wtsi>/Cyfip2<tm1a(EUCOMM)Wtsi> PMID:24357318
- Cyld: Cyld<tm1.1Gmos>/Cyld<tm1.1Gmos> PMID:19412431
- Cyp11a1: Cyp11a1<tm1.1Bcc>/Cyp11a1<tm1.1Bcc> PMID:22962254
- Cyp26b1: Cyp26b1<tm1Hmd>/Cyp26b1<tm1Hmd> PMID:15030763; Cyp26b1<tm1.1Ptk>/Cyp26b1<tm1.1Ptk> PMID:17584971
- Cyp4f39: Cyp4f39<em1Akih>/Cyp4f39<em1Akih> PMID:31356814
- Dach1: Dach1<tm1Krs>/Dach1<tm1Krs> PMID:12508235; Dach1<tm1Mrd>/Dach1<tm1Mrd> PMID:11238885
- Dbx1: Dbx1<tm1Tmj>/Dbx1<tm1Tmj> PMID:11239429; Dbx1<tm1Tmj>/Dbx1<tm1Tmj> PMID:20680010
- Dcc: Dcc<tm1Wbg>/Dcc<tm1Wbg> PMID:9126737; Dcc<tm1.1Nki>/Dcc<tm1.1Nki> PMID:22358843
- Del(7)Tyr<c-3H>: Del(7)Tyr<c-3H>/Del(7)Tyr<c-3H> PMID:4296364
- Dgat2: Dgat2<tm1Far>/Dgat2<tm1Far> PMID:14668353
- Dgkd: Dgkd<tm1Mtop>/Dgkd<tm1Mtop> PMID:17021016
- Dhcr7 (7-dehydrocholesterol reductase): Dhcr7<tm1Fdp>/Dhcr7<tm1Fdp> PMID:11230174; Dhcr7<tm1Gst>/Dhcr7<tm1Gst> PMID:11560960; Dhcr7<tm1Gst>/Dhcr7<tm1Gst> PMID:15005800; 1 more
- Dhrs3: Dhrs3<tm1Lex>/Dhrs3<tm1Lex> PMID:24005908
- Disp1: Disp1<tm1Amc>/Disp1<tm1Amc> PMID:15269168
- Dkk1: Dkk1<tm1Lmgd>/Dkk1<tm1Lmgd> PMID:11702953
- Dlg1: Dlg1<Gt(gt1.8geo)1Ber>/Dlg1<Gt(gt1.8geo)1Ber> PMID:11238884; Dlg1<tm1Jhm>/Dlg1<tm1Jhm> PMID:17172448; Dlg1<tm1Taki>/Dlg1<tm1Taki> PMID:17435047; 1 more
- Dlx2: Dlx2<tm1Jlr>/Dlx2<tm1Jlr> PMID:7590232; Dlx2<tm1Fsh>/Dlx2<tm1Fsh> PMID:12902388
- Dlx5: Dlx5<tm1Levi>/Dlx5<tm1Levi> PMID:10433909
- Dlx6: Dlx6<tm1Jlr>/Dlx6<tm1Jlr> PMID:18697905
- Dnmt3b (DNA methyltransferase 3B): Dnmt3b<tm1Enl>/Dnmt3b<tm7Enl> PMID:16501171
- Dok7: Dok7<tm1Yyam>/Dok7<tm1Yyam> PMID:16794080
- Dph1: Dph1<tm1Bhr>/Dph1<tm1Bhr> PMID:14744934; Dph1<tm1Bhr>/Dph1<tm2Bhr> PMID:14744934; Dph1<tm2Bhr>/Dph1<tm2Bhr> PMID:14744934
- Dpp9: Dpp9<tm1.1Npa>/Dpp9<tm1.1Npa> PMID:28887018
- Dscam: Dscam<del17>/Dscam<del17> PMID:20715164
- Dusp16 (dual specificity phosphatase 16): Dusp16<Gt(AE0704)Wtsi>/Dusp16<Gt(AE0704)Wtsi> PMID:24311790
- Dync1h1: Dync1h1<Cra1>/Dync1h1<Cra1> PMID:12730604; Dync1h1<Loa>/Dync1h1<Loa> PMID:12730604
- Ebf3: Ebf3<tm1Reed>/Ebf3<tm1Reed> PMID:14993187
- Ece1: Ece1<tm1Reh>/Ece1<tm1Reh> PMID:9449665
- Ecel1: Ecel1<tm1Jroh>/Ecel1<tm1Jroh> PMID:10400672; Ecel1<tm1Hiki>/Ecel1<tm1Hiki> PMID:20484637; Ecel1<em1Hiki>/Ecel1<em1Hiki> PMID:26951213
- Edn1: Edn1<tm1.1Ywa>/Edn1<tm1.1Ywa> PMID:20516397
- Ednrb: Ednrb<s-15DttMb>/Ednrb<s-15DttMb> PMID:8138159; Ednrb<s-36Pub>/Ednrb<s-36Pub> PMID:8138159
- Efemp2: Efemp2<tm1.2Tynk>/Efemp2<tm1.2Tynk> PMID:19855011
- Efnb2: Efnb2<tm1Henk>/Efnb2<tm1Henk> PMID:15223333; Efnb2<tm1Henk>/Efnb2<tm1Henk> PMID:21539827
- Eh: Eh/Eh PMID:17520166
- Ehbp1l1: Ehbp1l1<em1Aha>/Ehbp1l1<em1Aha> PMID:26833786
- Eif2s1: Eif2s1<tm1Rjk>/Eif2s1<tm1Rjk> PMID:11430820
- Eif4e2 (eukaryotic translation initiation factor 4E member 2): Eif4e2<tm1.1Nso>/Eif4e2<tm1.1Nso> PMID:22751931
- Elovl1: Elovl1<tm1.1Akih>/Elovl1<tm1.1Akih> PMID:23689133
- Elovl4: Elovl4<tm1Wked>/Elovl4<tm1Wked> PMID:17356513
- Emx2: Emx2<tm1Sia>/Emx2<tm1Sia> PMID:9165114; Emx2<tm1Pgr>/Emx2<tm1Pgr> PMID:9012509; Emx2<Pdo>/Emx2<Pdo> PMID:15044845; 1 more
- En1 (engrailed 1): En1<tm1Alj>/En1<tm1Alj> PMID:7925010; En1<tm1(Wnt1)Wrst>/En1<tm1(Wnt1)Wrst> PMID:15121182; En1<tm1.1(Wnt1)Wrst>/En1<+> PMID:15121182; 1 more
- Epas1: Epas1<tm1Pec>/Epas1<tm1Pec> PMID:12053176
- Esrp1 (epithelial splicing regulatory protein 1): Esrp1<tm1.2Rpc>/Esrp1<tm1.2Rpc> PMID:26371508
- exma: exma/Y PMID:11956759
- Eya1: Eya1<tm1Rilm>/Eya1<tm1Rilm> PMID:10471511
- Eya4 (EYA transcriptional coactivator and phosphatase 4): Eya4<TgTn(Prm1-sb10,sb-Tyr)1739AOve>/Eya4<TgTn(Prm1-sb10,sb-Tyr)1739AOve>
- F2: F2<tm1Sjd>/F2<tm1Sjd> PMID:9636195; F2<tm1Jes>/F2<tm1Jes> PMID:9636196
- F5: F5<tm1Dgi>/F5<tm1Dgi> PMID:8900278
- Fah: Fah<1R>/Fah<1R> PMID:10224267; Fah<tm1Mgo>/Fah<tm1Mgo> PMID:8253378; Fah<tm1Mgo>/Fah<tm1Mgo> PMID:7545495
- Fat1: Fat1<Gt(GST070)Byg>/Fat1<Gt(GST070)Byg> PMID:11431694
- Fat4: Fat4<tm1.1Hmc>/Fat4<tm1.1Hmc> PMID:18604206; Fat4<tm2Hmc>/Fat4<tm2Hmc> PMID:18604206
- Fbln1: Fbln1<Gt(XST011)Byg>/Fbln1<Gt(XST011)Byg> PMID:18538758
- Fbxo11: Fbxo11<Jf>/Fbxo11<Jf> PMID:17035249; Fbxo11<tm2a(EUCOMM)Wtsi>/Fbxo11<tm2a(EUCOMM)Wtsi> PMID:25827072
- Fbxo45: Fbxo45<tm1Kei>/Fbxo45<tm1Kei> PMID:19398581
- Fen1: Fen1<tm1Bhsh>/Fen1<tm1Bhsh> PMID:17283043
- Fendrr: Fendrr<tm1Vlcg>/Fendrr<tm1Vlcg> PMID:24381249; Fendrr<tm1Vlcg>/Fendrr<tm1Vlcg> PMID:25909911
- Fgf10: Fgf10<tm1.1Sms>/Fgf10<tm1.1Sms> PMID:19618463
- Fgf18: Fgf18<tm1Dor>/Fgf18<tm1Dor> PMID:11937493; Fgf18<tm1Sjt>/Fgf18<tm1Sjt> PMID:20023171
- Fgf8: Fgf8<tm1.1Mrt>/Fgf8<tm1.1Mrt> PMID:9462741; Fgf8<tm1Mrc>/Fgf8<tm3Mrc> PMID:14623825
- Fgf9: Fgf9<tm1Dor>/Fgf9<tm1Dor> PMID:11493531; Fgf9<Eks>/Fgf9<Eks> PMID:12140681; Fgf9<tm1.2Zqch>/Fgf9<tm1.2Zqch> PMID:33959039
- Fgfr1: Fgfr1<tm2Jrt>/Fgfr1<tm2Jrt> PMID:9694798; Fgfr1<tm1Jrt>/Fgfr1<tm2Jrt> PMID:9694798; Fgfr1<tm4Jrt>/Fgfr1<tm4Jrt> PMID:9694798; 3 more
- Fgfr2: Fgfr2<tm4Lni>/Fgfr2<tm4Lni> PMID:15316116; Fgfr2<tm1Schl>/Fgfr2<tm1Schl> PMID:17132737; Fgfr2<tm2.1Lni>/Fgfr2<tm2.1Lni> PMID:17418794; 1 more
- Fgfr3: Fgfr3<tm4.1Cxd>/Fgfr3<+> PMID:10861287
- Fgfrl1: Fgfrl1<tm1True>/Fgfrl1<tm1True> PMID:17986259; Fgfrl1<tm1.1Ptew>/Fgfrl1<tm1.1Ptew> PMID:19383940
- Fkbp10 (FK506 binding protein 10): Fkbp10<tm2a(EUCOMM)Wtsi>/Fkbp10<tm2a(EUCOMM)Wtsi> PMID:24777781
- Fkbp8: Fkbp8<tm1Kei>/Fkbp8<tm1Kei> PMID:18459960
- Flnc: Flnc<tm1Lmk>/Flnc<tm1Lmk> PMID:16914736
- Flt4: Flt4<tm2Ali>/Flt4<tm2Ali> PMID:18519586
- Flvcr2: Flvcr2<tm1.2Tda>/Flvcr2<tm1.2Tda> PMID:32369453
- Fndc3b: Fndc3b<tm1Maim>/Fndc3b<tm1Maim> PMID:19138685
- Foxc1: Foxc1<tm1Blh>/Foxc1<tm1Blh> PMID:10479458; Foxc1<ch>/Foxc1<ch>
- Foxd1: Foxd1<tm1Lai>/Foxd1<tm1Lai> PMID:8666231
- Foxf1 (forkhead box F1): Foxf1<tm1Rhc>/Foxf1<+> PMID:11943666
- Foxf2: Foxf2<tm1Miu>/Foxf2<tm1Miu> PMID:12812790
- Foxg1: Foxg1<tm1M>/Foxg1<tm1M> PMID:7605629
- Foxi3 (forkhead box I3): Foxi3<tm1.2Akg>/Foxi3<tm1.2Akg> PMID:24650709; Foxi3<em1Ybz>/Foxi3<em1Ybz> PMID:37041148
- Fshr: Fshr<tm1Saco>/Fshr<+> PMID:12135868
- Fst: Fst<tm1Zuk>/Fst<tm1Zuk> PMID:7885475
- Fstl1: Fstl1<tm1.1Ning>/Fstl1<tm1.1Ning> PMID:21482757
- Fubp1: Fubp1<tm1.1Dlev>/Fubp1<tm1.1Dlev> PMID:26774856
- Fus: Fus<Gt(U3NeoSV1)HO14Ggh>/Fus<Gt(U3NeoSV1)HO14Ggh> PMID:10655065; Fus<tm1d(EUCOMM)Wtsi>/Fus<tm1d(EUCOMM)Wtsi> PMID:26842965
- Fuz: Fuz<Gt(OSTGST001398)Lex>/Fuz<Gt(OSTGST001398)Lex> PMID:21935430
- Fxr1: Fxr1<tm1.2Dln>/Fxr1<tm1.2Dln> PMID:15128702; Fxr1<tm1Drad>/Fxr1<tm1Drad> PMID:24069363
- Fzd3: Fzd3<tm1Nat>/Fzd3<tm1Nat> PMID:12351730
- Gabbr1: Gabbr1<Gt(KST229)Byg>/Gabbr1<Gt(KST229)Byg> PMID:11431694
- Gad1: Gad1<tm1Mrc>/Gad1<tm1Mrc> PMID:9326630; Gad1<tm1Oba>/Gad1<tm1Oba> PMID:9177246
- Gak: Gak<tm1Noj>/Gak<tm1Noj> PMID:22022498
- Gata1: Gata1<tm4Sho>/Y PMID:12077323
- Gba1: Gba1<tm1.1Karl>/Gba1<tm1.1Karl> PMID:16954197; Gba1<tm1.1Clk>/Gba1<tm1.1Clk> PMID:17079175; Gba1<tm2Karl>/Gba1<tm2Karl> PMID:17954912
- Gbx2: Gbx2<tm1.1Mrt>/Gbx2<tm1.1Mrt> PMID:9247335; Gbx2<tm1.1Mrt>/Gbx2<tm1.1Mrt> PMID:15996652
- Gdf1: Gdf1<tm1Sjl>/Gdf1<tm1Sjl> PMID:10700179
- Gdf11: Gdf11<tm1Sjl>/Gdf11<tm1Sjl> PMID:10391213; Gdf11<tm1Clf>/Gdf11<tm1Clf> PMID:12546816
- Gdnf: Gdnf<tm1Bbd>/Gdnf<tm1Bbd> PMID:8657306; Gdnf<tm2Bbd>/Gdnf<tm2Bbd> PMID:8657306; Gdnf<tm1Lmgd>/Gdnf<tm1Lmgd> PMID:8657307; 1 more
- Gfra1: Gfra1<tm1Jmi>/Gfra1<tm1Jmi> PMID:9728913; Gfra1<tm1Bjh>/Gfra1<tm1Bjh> PMID:10682708; Gfra1<tm2.1Jmi>/Gfra1<tm2.1Jmi> PMID:17507417
- Ggcx: Ggcx<tm1Dgi>/Ggcx<tm1Dgi> PMID:17327402
- Gigyf1: Gigyf1<em1.1Xio>/Gigyf1<em1.1Xio> PMID:36924980
- Gja1: Gja1<tm1Kdr>/Gja1<tm1Kdr> PMID:7892609; Gja1<tm1.1Kwi>/Gja1<tm1.1Kwi> PMID:11135457; Gja1<tm1Kdr>/Gja1<tm1.1Kwi> PMID:11135457
- Glce: Glce<tm1Jpli>/Glce<tm1Jpli> PMID:12788935
- Gli3: Gli3<tm1Urt>/Gli3<tm1Urt> PMID:11978771
- Gls (glutaminase): Gls<tm1Sray>/Gls<tm1Sray> PMID:16641247
- Gnao1: Gnao1<em1Rneu>/Gnao1<em1Rneu> PMID:30682176
- Gorab: Gorab<Gt(XG183)Byg>/Gorab<Gt(XG183)Byg> PMID:26967474
- Gpc3: Gpc3<Gt(Ex136)Byg>/Gpc3<Gt(Ex136)Byg> PMID:11431694
- Gpc6: Gpc6<tm1Lex>/Gpc6<tm1Lex> PMID:28696225
- Gphn: Gphn<tm1Jrs>/Gphn<tm1Jrs> PMID:9812897
- Grb2 (growth factor receptor bound protein 2): Grb2<tm2Paw>/Grb2<tm2Paw> PMID:11369229
- Grem1: Grem1<tm1Azun>/Grem1<tm1Azun> PMID:15201225
- Grid2: Grid2<Lc>/Grid2<Lc> PMID:9065501
- Grin1 (glutamate receptor, ionotropic, NMDA1 (zeta 1)): Grin1<tm1Stl>/Grin1<tm1Stl> PMID:8313466; Grin1<tm1Slab>/Grin1<tm1Slab> PMID:12657691; Grin1<tm1.1Slab>/Grin1<+> PMID:12657691; 6 more
- Grin2b: Grin2b<tm1Rsp>/Grin2b<tm1Rsp> PMID:9458051; Grin2b<tm1Mim>/Grin2b<tm1Mim> PMID:8789948
- Gsc: Gsc<tm1Pgr>/Gsc<tm1Pgr> PMID:7555718; Gsc<tm1Bhr>/Gsc<tm1Bhr> PMID:7555726
- Gsk3b: Gsk3b<tm1Grc>/Gsk3b<tm1Grc> PMID:17293880; Gsk3b<tm1Grc>/Gsk3b<tm1Jrw> PMID:17293880; Gsk3b<tm1Jrw>/Gsk3b<tm1Jrw> PMID:17293880; 1 more
- Gskip: Gskip<tm1.2Ekn>/Gskip<tm1.2Ekn> PMID:26582204
- Gsx2: Gsx2<tm1Ssp>/Gsx2<tm1Ssp> PMID:9398437
- Gt(ROSA)26Sor: Gt(ROSA)26Sor<tm3(tetO-EGFP,-RNAi:T)Bgh>/Gt(ROSA)26Sor PMID:22995555
- Hadha (hydroxyacyl-CoA dehydrogenase trifunctional multienzyme complex subunit alpha): Hadha<tm1Jib>/Hadha<tm1Jib> PMID:11390422
- Hand2: Hand2<tm1Cse>/Hand2<tm1Dsr> PMID:17531968
- Hat1: Hat1<tm1.1Mrpa>/Hat1<tm1.1Mrpa> PMID:23754951
- Hdac2: Hdac2<tm1.2Eno>/Hdac2<tm1.2Eno> PMID:17639084; Hdac2<tm1Lex>/Hdac2<tm1Lex> PMID:23696608
- Hdac8: Hdac8<tm1.2Eno>/Y PMID:19605684; Hdac8<tm1.2Eno>/Hdac8<tm1.2Eno> PMID:19605684
- Hells: Hells<tm1Kmu>/Hells<tm1Kmu> PMID:11325543
- Hes7: Hes7<tm1Kag>/Hes7<tm1Kag> PMID:11641270
- Hexim1: Hexim1<tm1Maqs>/Hexim1<tm1Maqs> PMID:15172687
- Hey2 (hairy/enhancer-of-split related with YRPW motif 2): Hey2<tm2Eno>/Hey2<tm2Eno> PMID:17468400
- Hhat: Hhat<tm1Ptch>/Hhat<tm1Ptch> PMID:15075292; Hhat<tm2Ptch>/Hhat<tm2Ptch> PMID:15075292
- Hhip (Hedgehog-interacting protein): Hhip<tm1Amc>/Hhip<tm1Amc> PMID:12569124
- Hikeshi: Hikeshi<1R>/Hikeshi<1R> PMID:16157679
- Hmgb1 (high mobility group box 1): Hmgb1<tm1Meb>/Hmgb1<tm1Meb> PMID:10391216
- Hnrnpa1: Hnrnpa1<tm1.1Cyf>/Hnrnpa1<tm1.1Cyf> PMID:28077597
- Hnrnpa3: Hnrnpa3<em1Ionsz>/Hnrnpa3<em1Ionsz> PMID:32321712
- Hoxa1: Hoxa1<tm8.2Mrc>/Hoxa1<tm8.2Mrc> PMID:21784065
- Hoxa2: Hoxa2<tm1Ipc>/Hoxa2<tm1Ipc> PMID:7903601; Hoxa2<tm1Mrc>/Hoxa2<tm1Mrc> PMID:10529419; Hoxa2<tm1Grid>/Hoxa2<tm1Grid> PMID:7903600; 5 more
- Hoxb: Hoxb<tm1Brd>/Hoxb<tm1Brd> PMID:10885747
- Hoxb4: Hoxb4<tm1Bay>/Hoxb4<tm1Bay> PMID:8097432
- Hoxc: Hoxc<tm1Nogu>/Hoxc<tm1Nogu> PMID:10753520
- Hpgd: Hpgd<tm1Bhk>/Hpgd<tm1Bhk> PMID:11821873
- hpmd: hpmd/hpmd PMID:11818962
- Hs2st1: Hs2st1<tm1.2Je>/Hs2st1<tm1.2Je> PMID:19889634
- Hspa5: Hspa5<tm1Aoe>/Hspa5<tm1Aoe> PMID:17464327; Hspa5<baffled>/Hspa5<baffled> PMID:22821687
- Htt: Htt<tm7Mem>/Htt<tm7Mem> PMID:9398841
- Ifitm5: Ifitm5<em1Pmof>/Ifitm5<+> PMID:29174564
- Ift25: Ift25<tm1a(EUCOMM)Wtsi>/Ift25<tm1a(EUCOMM)Wtsi> PMID:22595669; Ift25<tm1b(EUCOMM)Wtsi>/Ift25<tm1b(EUCOMM)Wtsi> PMID:22595669
- Ift27: Ift27<tm1a(EUCOMM)Hmgu>/Ift27<tm1a(EUCOMM)Hmgu> PMID:26023097
- Igf1: Igf1<tm1Arge>/Igf1<tm1Arge> PMID:8402901; Igf1<tm2.1Nros>/Igf1<tm2.1Nros> PMID:20382057
- Igf1r: Igf1r<tm1Arge>/Igf1r<tm1Arge> PMID:8402901; Igf1r<tm1.2Mhz>/Igf1r<tm1.2Mhz> PMID:10875258; Igf1r<tm2.1Arge>/Igf1r<tm2.1Arge> PMID:22159122
- Igf2r (insulin-like growth factor 2 receptor): Igf2r<tm1Wag>/Igf2r<tm1Wag> PMID:7984240; Igf2r<tm1Stw>/Igf2r<tm1Stw> PMID:8001817
- Ihh: Ihh<tm1Amc>/Ihh<tm1Amc> PMID:10465785
- Il6st (interleukin 6 signal transducer): Il6st<tm2Thir>/Il6st<tm2Thir> PMID:10661409; Il6st<tm3Thir>/Il6st<tm3Thir> PMID:10661409; Il6st<tm1Kish>/Il6st<tm1Kish> PMID:14617570
- Ilf3: Ilf3<tm1Pnk>/Ilf3<tm1Pnk> PMID:15746098
- Ilk: Ilk<tm8.1Ref>/Ilk<tm8.1Ref> PMID:19829382; Ilk<tm9.1Ref>/Ilk<tm9.1Ref> PMID:19829382
- Inhba (inhibin beta-A): Inhba<tm1Zuk>/Inhba<tm1Zuk> PMID:7885473
- Inpp5e: Inpp5e<tm1.2Ssch>/Inpp5e<tm1.2Ssch> PMID:19668215
- Insm1: Insm1<tm1Cbm>/Insm1<tm1Cbm> PMID:16951258
- Irx1: Irx1<tm1(KOMP)Vlcg>/Irx1<tm1(KOMP)Vlcg> PMID:28746823
- Isl2: Isl2<tm2Slp>/Isl2<tm2Slp> PMID:14766174; Isl2<tm3.1(Mnx1-Lhx3)Slp>/Isl2<+> PMID:10952312
- Itga3: Itga3<tm1Jak>/Itga3<tm1Jak> PMID:8951069
- Itgav: Itgav<tm1Hyn>/Itgav<tm1Hyn> PMID:9827803; Itgav<tm1Hyn>/Itgav<tm1Hyn> PMID:12370313
- Itgb4: Itgb4<tm1Efu>/Itgb4<tm1Efu> PMID:8707838; Itgb4<tm1Son>/Itgb4<tm1Son> PMID:8673140
- Jag2: Jag2<tm2.2Grid>/Jag2<tm2.2Grid> PMID:20533406
- Jak1: Jak1<tm1Rds>/Jak1<tm1Rds> PMID:9590172; Jak1<tm1.1Kuw>/Jak1<tm1.1Kuw> PMID:27671227
- Jph1: Jph1<tm1Hta>/Jph1<tm1Hta> PMID:11535622
- Jun: Jun<tm6.1(Jund)Wag>/Jun<tm6.1(Jund)Wag> PMID:20300111
- Jup: Jup<tm1.1Chen>/Jup<tm1.1Chen> PMID:25705887
- Kat6a: Kat6a<tm1Avo>/Kat6a<tm1Avo> PMID:22921202
- Kcnj13: Kcnj13<tm1(KOMP)Vlcg>/Kcnj13<tm1(KOMP)Vlcg> PMID:26402555
- Kcnj2: Kcnj2<tm1Swz>/Kcnj2<tm1Swz> PMID:10904001
- Kcnq2: Kcnq2<tm1Hsa>/Kcnq2<tm1Hsa> PMID:10854243; Kcnq2<tm3.1Snhr>/Kcnq2<tm3.1Snhr> PMID:24586341
- Kdf1: Kdf1<shd>/Kdf1<shd> PMID:24075906
- Kdm5a: Kdm5a<tm1.1Kael>/Kdm5a<tm1.1Kael>
- Kdm6b (KDM1 lysine (K)-specific demethylase 6B): Kdm6b<Gt(XB814)Byg>/Kdm6b<Gt(XB814)Byg> PMID:23103168; Kdm6b<tm1.1Cdcn>/Kdm6b<tm1.1Cdcn> PMID:25587042
- Kif1b: Kif1b<tm1Noh>/Kif1b<tm1Noh> PMID:11389829
- Kif21a (kinesin family member 21A): Kif21a<tm3Ece>/Kif21a<tm3Ece> PMID:24656932
- Kif2a: Kif2a<tm1Noh>/Kif2a<tm1Noh> PMID:12887924
- Kif5a (kinesin family member 5A): Kif5a<tm1Gsn>/Kif5a<tm1Gsn> PMID:12682084; Kif5a<tm1.1Noh>/Kif5a<tm1.1Noh> PMID:23217743
- Kif7: Kif7<tm1.2Hui>/Kif7<tm1.2Hui> PMID:19549984
- Kifbp: Kifbp<em1Hmy>/Kifbp<em1Hmy> PMID:29192291; Kifbp<em2Hmy>/Kifbp<em2Hmy> PMID:29192291
- Kit: Kit<Ssm>/Kit<Ssm>; Kit<tm1Alf>/Kit<tm1Alf> PMID:12406368; Kit<tm1.1(cre)Jmol>/Kit<tm2.1(cre/Esr1*)Jmol> PMID:24805242
- Klf4: Klf4<tm1.1Khk>/Klf4<tm1.1Khk> PMID:12015290; Klf4<tm1Efu>/Klf4<tm1Efu> PMID:10431239
- Klhl41 (kelch-like 41): Klhl41<tm1a(KOMP)Wtsi>/Klhl41<tm1a(KOMP)Wtsi> PMID:28826497
- Kmt5b: Kmt5b<tm1.1Jnw>/Kmt5b<tm1.1Jnw> PMID:18676810
- Krt10: Krt10<tm1Tmm>/Krt10<tm1Tmm> PMID:8603923
- Krt5: Krt5<tm1Tmm>/Krt5<tm1Tmm> PMID:11408584
- Lamb3: Lamb3<IAP>/Lamb3<IAP> PMID:9271670
- Lamc1: Lamc1<tm1Umr>/Lamc1<tm1Umr> PMID:12015298
- Lbx1: Lbx1<tm1Khan>/Lbx1<tm1Khan> PMID:21956886
- Lfng: Lfng<tm1Grid>/Lfng<tm1Grid> PMID:9690472
- lgl: lgl/lgl PMID:3406741
- Lgr5: Lgr5<tm1Ah>/Lgr5<tm1Ah> PMID:15509778; Lgr5<tm1Ah>/Lgr5<tm1Ah> PMID:17934449
- Lifr: Lifr<tm1Cgre>/Lifr<tm1Cgre> PMID:7501019; Lifr<tm1Imx>/Lifr<tm1Imx> PMID:7789261
